Organism: Homo sapiens
Source: Enrichr library Jensen TISSUES
Set type: genes or proteins expressed in a tissue or cell type
Resource: http://tissues.jensenlab.org/

Genes (17):
AJUBA, DIS3L2, FZD2, GPC1, LGALS4, LIN52, MAPK8, MED26, NME1, NOTCH1, NOTUM, OSTC, RFNG, SIN3A, SRRT, SSBP3, TMOD4

Gene set: Wing_disc
